# spina bifida

Organism: Homo sapiens
Source: Harmonizome dataset DISEASES Text-mining Gene-Disease Association Evidence Scores
Set type: disease
Association: gene-disease associations from automated text-mining of biomedical literature
Measurement: association by text-mining

Genes (263):
AFP, GRHL3, MTHFR, SELENOH, ZIC1, PAX3, ACHE, ZC3H6, VANGL1, MTR, SCRIB, MTRR, TCP10L2, FKBP8, PRMT9, UNCX, COL23A1, ITPK1, CELSR1, CYP26A1, ZIC2, VANGL2, MNX1, CITED2, IFT52,
DPF1, TCP10L3, TMEM184C, ACTL6B, PAX1, ITFG1, FOLR1, MTHFD2, FUZ, ACTL6A, MTHFD1, PCMT1, RARG, NAT1, SHH, ZIC4, SRPRB, FOLR2, CECR2, DRC5, ALDH3B2, NRL, TGS1, FOXN1, ZIC3,
DSEL, CYP26B1, PCOLCE2, SOX3, NUAK2, WNT11, BHMT, DHFR, PFN1, MS4A2, INMT, TBX6, CBS, PHF10, NF1, TULP3, PDGFRA, TRDMT1, CYP26C1, ALDH1A2, PFN4, SMC2, IFT140, FZD6, ATP11C,
MYH4, ODF2, PCOLCE, NKX2-8, VAX2, MAP3K4, SHROOM3, ADAMTS14, PFN2, NAP1L2, SEC24B, PCDH8, ZFYVE27, ISYNA1, SMTNL1, TRPM6, BHMT2, CDX4, PRICKLE2, GRHL2, NOG, PLXNA2, ALX1, ISL1, DACT1,
HSF4, BCHE, MARCKSL1, GPC6, SLC71A1, HES7, DVL1, ST7, ROR2, GGT7, HOXD4, SLC5A11, SHMT1, ST18, CUBN, SARDH, PTGDS, RNF2, SUZ12, WNT3A, PARD3, OR5K1, WNT5A, LIG3, ALDH1L1,
IMMP2L, JARID2, DSE, PRICKLE1, PTCH1, ELSPBP1, GCSH, SLC7A4, PTER, TEAD2, NUAK1, PRKACA, SRSF5, OR4F29, LRP6, SHMT2, CISD2, PRKACB, SP8, HOXB1, FCER1G, HOXC8, TRAF4, TFAP2A, LARS1,
CST3, CHN1, CDK5R1, GLI3, LAMA5, AGK, GPC5, HIRA, BANF1, SUFU, TYMS, FGF8, IGHE, CST7, EMX2, SKI, FGF20, ERCC6, GLDC, PEMT, RNF34, EFEMP2, TPI1, CAMP, AADACL3,
MIR10A, DVL2, FOLH1, PCDH11Y, NAT2, GCM2, SLC39A4, TXN2, PRSS8, CARM1, RAET1E, DMRTA1, STIL, PER3, NDUFA5, TCF12, WNT3, DYNLRB1, SMAD6, PCDH11X, RERE, IFIT1, ASPSCR1, PRKCA, MMAA,
ATF1, MST1, CFHR3, PLAGL1, NNMT, SUOX, IGLV3-10, SALL1, PCYT1A, SLC19A1, NR0B1, STAT2, CRLF1, PDXK, EPHB3, GRM4, REST, PAPPA, TALDO1, GJA1, FBLN5, STING1, C19orf48P, ACE, ANKRD11,
PDGFC, ADAR, OPRL1, TBX3, PAX9, NCOA1, CRABP2, PSG9, TDO2, PTK7, RPGRIP1, BMP2K, GRHL1, BBOX1, HLA-DQB3, KMT2A, SLC17A5, RBFOX3, MYL2, HOXA1, KRT15, CD6, LSS, UBAP1, HMGA2,
SEPTIN5, CFHR1, KLK4, MARCKS, BMP4, DCX, ERBB4, ERAS, COL18A1, TF, ACADS, B3GAT1, GFAP
